GO term: regulation of isotype switching
Species: Mus musculus
Database: Gene Ontology annotations
Description: Any process that modulates the frequency, rate or extent of isotype switching.
Identifier: GO:0045191
Synonyms: regulation of class switch recombination; regulation of class switching; regulation of isotype switch recombination
Parent terms: is a regulation of DNA recombination; is a regulation of immunoglobulin production; is a regulation of immunoglobulin mediated immune response; is a regulation of B cell activation
Regulates: regulates isotype switching
Child terms with annotated genes: negative regulation of isotype switching (4); positive regulation of isotype switching (31); regulation of isotype switching to IgE isotypes (7); regulation of isotype switching to IgA isotypes (6); regulation of isotype switching to IgG isotypes (17)
Aspect: biological process
Evidence codes: IDA direct assay; IMP mutant phenotype

Genes annotated directly (4):
- Aplf (aprataxin and PNKP like factor): acts upstream of or within, IMP (regulates isotype switching) PMID:21211721
- Mir181b-1 (microRNA 181b-1): acts upstream of or within, IDA PMID:18762567
- Mir181b-2 (microRNA 181b-2): acts upstream of or within, IDA PMID:18762567
- Supt6 (SPT6, histone chaperone and transcription elongation factor): involved in, IMP PMID:21518874

Further genes annotated to more specific terms (37):
Ifng, Tbx21, Trp53bp1, Cd28, Exosc3, Tnfsf13, Mlh1, Il2, Shld1, Msh2, Tfrc, Mad2l2, Paxip1, Slc15a4, Hmces, Il27ra, Clcf1, Rif1, Atad5, Pms2, Tnfsf4, Pagr1a, Il4, Bcl6, Shld2,
Cd40, Parp3, Ptprc, Stat6, Tgfb1, Nsd2, Kmt5c, Ndfip1, Kmt5b, Exosc6, Shld3, Foxp3
